Organism: Schizosaccharomyces pombe
Source: Gene Ontology annotations
Aspect: molecular function
Evidence codes: EXP inferred from experiment; IBA biological aspect of ancestor; IDA direct assay

Genes annotated directly (2):
- nse2: enables, IDA PMID:15601841; IBA
- pli1: enables, IDA (has input hus5; part of protein sumoylation) PMID:15359282; IDA (has input top2) PMID:28552615; EXP (has input cut3) PMID:31072933; EXP (has input cnd3) PMID:31072933; 3 more

GO term: SUMO ligase activity
Catalysis of the transfer of SUMO to a substrate protein via the reaction X-SUMO + S = X + S-SUMO, where X is either an E2 or E3 enzyme, the X-SUMO linkage is a thioester bond, and the S-SUMO linkage is an isopeptide bond between the C-terminal amino acid of SUMO and the epsilon-amino group of lysine residues in the substrate.
Identifier: GO:0061665
Parent terms: is a SUMO transferase activity; is a ubiquitin-like protein ligase activity
